Organism: Homo sapiens
Source: miEAA, miRTarBase mature

microRNAs (83):
- hsa-miR-4796-3p
- hsa-miR-1-3p
- hsa-miR-5680
- hsa-miR-200c-3p
- hsa-miR-206
- hsa-miR-196a-5p
- hsa-miR-6835-3p
- hsa-miR-3654
- hsa-miR-106a-3p
- hsa-miR-30a-5p
- hsa-miR-17-5p
- hsa-miR-548b-3p
- hsa-miR-3942-3p
- hsa-miR-93-5p
- hsa-miR-6757-3p
- hsa-miR-519a-3p
- hsa-miR-622
- hsa-miR-4422
- hsa-miR-31-3p
- hsa-miR-4796-5p
- hsa-miR-9-3p
- hsa-miR-106b-5p
- hsa-miR-10a-3p
- hsa-miR-218-2-3p
- hsa-miR-429
- hsa-miR-6828-3p
- hsa-miR-96-5p
- hsa-miR-5189-3p
- hsa-miR-30c-5p
- hsa-miR-448
- hsa-miR-218-1-3p
- hsa-miR-5589-3p
- hsa-miR-519d-3p
- hsa-miR-501-3p
- hsa-miR-30d-5p
- hsa-miR-519b-3p
- hsa-miR-561-3p
- hsa-miR-122b-5p
- hsa-miR-6744-5p
- hsa-miR-526b-3p
- hsa-miR-1276
- hsa-miR-483-3p
- hsa-miR-7158-3p
- hsa-miR-6870-3p
- hsa-miR-203b-3p
- hsa-miR-502-3p
- hsa-miR-5579-3p
- hsa-miR-1303
- hsa-miR-1243
- hsa-miR-340-5p
- hsa-miR-186-5p
- hsa-miR-200b-3p
- hsa-miR-3163
- hsa-miR-6507-5p
- hsa-miR-302a-5p
- hsa-miR-583
- hsa-miR-106a-5p
- hsa-miR-6071
- hsa-miR-548e-5p
- hsa-miR-376c-3p
- hsa-miR-4780
- hsa-miR-142-3p
- hsa-miR-5187-3p
- hsa-miR-590-5p
- hsa-miR-4653-3p
- hsa-miR-7-5p
- hsa-miR-20a-5p
- hsa-miR-4275
- hsa-miR-19a-3p
- hsa-miR-3646
- hsa-miR-6884-3p
- hsa-miR-30b-5p
- hsa-miR-4311
- hsa-miR-101-3p
- hsa-miR-30e-5p
- hsa-miR-19b-3p
- hsa-miR-1285-5p
- hsa-miR-4661-5p
- hsa-miR-4255
- hsa-miR-21-5p
- hsa-miR-3662
- hsa-miR-519c-3p
- hsa-miR-20b-5p

microRNA set: FRS2
